# RP11-103H7.5

Organism: Homo sapiens
Source: miEAA, NPInter mature

microRNAs (3):
- hsa-miR-215-5p
- hsa-miR-299-3p
- hsa-miR-486-3p
